Organism: Mus musculus
Source: Enrichr library MGI Mammalian Phenotype Level 4 2024
Set type: genes associated with a phenotype
Resource: http://www.informatics.jax.org/

Genes (9):
- Crabp2 (cellular retinoic acid binding protein II)
- Tbx2 (T-box 2)
- Ptk7 (PTK7 protein tyrosine kinase 7)
- Kif7 (kinesin family member 7)
- Tfap2b (transcription factor AP-2 beta)
- Hoxd13 (homeobox D13)
- Tmem216 (transmembrane protein 216)
- Inpp5e (inositol polyphosphate-5-phosphatase E)
- Fgfr1 (fibroblast growth factor receptor 1)

Gene set: Postaxial Polydactyly MP:0009744
